Organism: Xenopus tropicalis
Source: Alliance of Genome Resources disease annotations
Evidence codes: IEA electronic annotation

Associated genes (1):
- cep152 (centrosomal protein 152kDa): implicated via orthology, IEA based on CEP152 (Hsa)

Disease: Seckel syndrome 5
A Seckel syndrome that has material basis in homozygous or compound heterozygous mutation in the CEP152 gene on chromosome 15q21.
Identifier: DOID:0070012
Synonyms: SCKL5
Parent terms: is a Seckel syndrome
